Organism: Drosophila melanogaster
Source: Alliance of Genome Resources curated wild-type expression

Genes expressed here (2):
- Rab11 (Rab11): (spermatogenesis, in situ reporter) PMID:22946051; (adult stage, in situ reporter) PMID:22946051
- vib (vibrator): (spermatogenesis, immunohistochemistry) PMID:22946051; (adult stage, immunohistochemistry) PMID:22946051

Structure: secondary spermatocyte in meiotic telophase II
Secondary spermatocyte during meiotic telophase II (GO:0007139).
Identifier: FBbt:00057151
Parent terms: is a meiotic secondary spermatocyte
